HACD4 (Homo sapiens): relations recorded in curated interaction databases

HACD4 interacts with CD79A (IntAct/BioGRID) [PMID 32296183].